pneumoconiosis
Rattus norvegicus, Rat Genome Database disease ontology annotations

An interstitial lung disease that is caused by the inhalation of dust.

Identifier: DOID:10316
Synonyms: pneumoconioses
Parent terms: is a interstitial lung disease; is a Lung Injury; is a Occupational Diseases
Child terms with annotated genes: asbestosis (21); berylliosis (12); silicosis (48); anthracosis (7)
Evidence codes: ISO sequence orthology

Genes annotated directly (34):
- Acan (aggrecan): ISO from CTD PMID:25445010
- Alg11 (ALG11, alpha-1,2-mannosyltransferase): ISO from CTD PMID:35506645
- Arhgap22 (Rho GTPase activating protein 22): ISO from CTD PMID:35506645
- Asah1 (N-acylsphingosine amidohydrolase 1): ISO from CTD PMID:35506645
- Atr (ATR checkpoint kinase): ISO from CTD PMID:25445010
- Ca1 (carbonic anhydrase 1): ISO from CTD PMID:25445010
- Ca3 (carbonic anhydrase 3): ISO from CTD PMID:25445010
- Cat (catalase): ISO PMID:19273541
- Ccdc180 (coiled-coil domain containing 180): ISO from CTD PMID:35506645
- Cdh23 (cadherin-related 23): ISO from CTD PMID:25445010
- Ctss (cathepsin S): ISO PMID:32476947
- Enoph1 (enolase-phosphatase 1): ISO from CTD PMID:35506645
- Ephb4 (EPH receptor B4): ISO from CTD PMID:35506645
- Fcho1 (FCH and mu domain containing endocytic adaptor 1): ISO from CTD PMID:35506645
- H3f4 (H3.4 histone, cluster member): ISO from CTD PMID:25445010
- Hs3st6 (heparan sulfate-glucosamine 3-sulfotransferase 6): ISO from CTD PMID:25445010
- Hspa1a (heat shock protein family A (Hsp70) member 1A): severity, ISO PMID:21471543
- Hspa1b (heat shock protein family A (Hsp70) member 1B): severity, ISO PMID:21471543
- Hspa1l (heat shock protein family A (Hsp70) member 1 like): severity, ISO PMID:21471543
- Il17f (interleukin 17F): ISO PMID:31256521
- Il27ra (interleukin 27 receptor subunit alpha): ISO from CTD PMID:25445010
- Il4 (interleukin 4): ISO from CTD PMID:21857939
- Lrrc29 (F-box and leucine rich repeat protein 9): ISO from CTD PMID:35506645
- Mdm4 (MDM4 regulator of p53): ISO from CTD PMID:25445010
- Nup35 (nucleoporin 35): ISO from CTD PMID:35506645
- Prxl2b (peroxiredoxin like 2B): ISO from CTD PMID:35506645
- Psmb9 (proteasome 20S subunit beta 9): ISO from CTD PMID:35506645
- Ptprz1 (protein tyrosine phosphatase, receptor type Z1): ISO from CTD PMID:25445010
- RT1-Bb (RT1 class II, locus Bb): susceptibility, ISO PMID:16188098
- Spns1 (SPNS lysolipid transporter 1, lysophospholipid): ISO from CTD PMID:35506645
- Tap1 (transporter 1, ATP binding cassette subfamily B member): ISO from CTD PMID:35506645
- Tap2 (transporter 2, ATP binding cassette subfamily B member): ISO from CTD PMID:35506645
- Ticam1 (TIR domain containing adaptor molecule 1): ISO from CTD PMID:25445010
- Tmprss3 (transmembrane serine protease 3): ISO from CTD PMID:25445010

Further genes annotated to more specific terms (74):
Ephx1 Il1a RT1-Db1 Csf2 Btnl2 Prdx1 Cd36 Pten Tnc Atf6 Ift88 Kif3a Il17a RT1-Hb-ps1 Pdzrn4 Arpc2 C3 Chit1 Clca1 Eln Hnrnpa3 Npm1 Tnfrsf1a Tert Hmox1
Il2ra Egr1 Flacc1 Prkcb Aoc2-ps1 Gclm Il6 Ccl7 Sparc Mmp13 Atp1a4 Tnf Hspa5 Chia Prdx2 Ccr5 Alb Tnfrsf1b Gstt1 Jun Rbm26 Il1rn Moxd1 Rtel1 Tpm4
Ccl2 Fto Sting1 Gstm1 Serpina1 Il1b Arg1 Lpcat1 Cpm Ddit3 Cd28 Nos2 Cfd Nlrp3 Ctla4 Tgfb1 Marco Cyp2e1 Ahr Cav1 Ace Spp1 Lox mt-Co2
